Organism: Homo sapiens
Source: Harmonizome dataset InterPro Predicted Protein Domain Annotations
Set type: protein domain
Association: protein-protein domain associations by sequence similarity to domain signatures
Measurement: association by computational motif search

Genes (13):
- CLVS1 (clavesin 1)
- CLVS2 (clavesin 2)
- MOSPD2 (motile sperm domain containing 2)
- PTPN9 (protein tyrosine phosphatase non-receptor type 9)
- RLBP1 (retinaldehyde binding protein 1)
- SEC14L1 (SEC14 like lipid binding 1)
- SEC14L2 (SEC14 like lipid binding 2)
- SEC14L3 (SEC14 like lipid binding 3)
- SEC14L4 (SEC14 like lipid binding 4)
- SEC14L5 (SEC14 like lipid binding 5)
- SEC14L6 (SEC14 like lipid binding 6)
- TTPA (alpha tocopherol transfer protein)
- TTPAL (alpha tocopherol transfer protein like)

Gene list: CRAL/TRIO, N-terminal domain
Link: https://www.ebi.ac.uk/interpro/entry/IPR011074
